Organism: Homo sapiens
Source: KEA3, prePPI library
Content: binding partners predicted by PrePPI

Interacting proteins (324):
TAOK2, RB1, AAAS, CDKL3, MAP3K2, TRIB3, INPPL1, YWHAH, CASP3, STAT1, JAK1, MKNK1, ROR1, LYN, PML, AURKA, MAP3K11, MAP3K10, PIK3C3, PRKAG1, PRKACB, PSMD4, LATS1, ZFYVE9, STK24,
CCNB1, TESK1, PRKACA, SYK, PPP1R12A, MAPK1, RBM15B, PTK2B, TAOK1, DUSP16, MARK3, IKBKG, GRK5, MAP3K8, TAOK3, STK3, CAMKK2, CHEK1, MAP3K5, SIRT1, ACSL1, CCND1, NFKBIA, PSMD10, SHC1,
AURKC, RBL2, MAPK14, PSKH1, STRADB, PRKCB, MAP3K12, PRKACG, HSPA5, TGFBR1, MAP4K1, THOC1, EMD, SMG6, JAKMIP1, PIK3CG, SMAD3, NUP133, MAPK6, RIPK1, MAP3K13, TNIK, RAF1, CSNK1E, IGF1R,
KHDRBS1, ACADVL, TNPO1, PDPK1, HSPA9, ZC3H3, SLC25A20, RPS6KB1, HSP90AA1, LSG1, PLK1, PRKCD, CALR, APOA1, DGKZ, MAP3K3, RAN, ACVR2B, C1QTNF2, NUP42, IL1B, PIK3C2A, YWHAG, CDK1, GSK3A,
TP53, MAP3K1, MAP3K7, CSNK2A1, BMPR1A, TRIB2, PRKD1, IP6K1, CTNNB1, BMX, PTEN, TRIB1, ACADL, GRK2, STAT5B, KSR1, SFN, ATM, PKN1, MARK4, PDGFRB, BCL3, STK11, FABP1, RERE,
EP300, EIF2AK1, MARK2, CSNK1D, RPS6KA1, TAB1, STK26, STUB1, PRKAB2, EIF2AK3, UACA, PPP2R1A, FLT1, INSR, CHUK, PRKAA1, PHKG2, PPARA, PRKAB1, MATK, IRS2, OXSR1, NUP214, TCF7L2, PRKCZ,
ACACB, STK36, NFKBIB, VAV3, ANKRD54, CDK7, HDAC6, MAP2K5, MAPKAPK5, STK25, SMG5, BCAP31, JAK2, TAP2, CCHCR1, PRKCI, CSNK2A3, HTT, MAP2K6, CCNA2, EGFR, BARD1, JAK3, MTOR, CDKL5,
CLTC, MALT1, MAPKAPK2, YWHAQ, IKBKE, CDK11A, PLK3, ERBB2, CDK4, ABL1, UHMK1, NFKBIL1, MAP3K20, PKMYT1, MAPK10, YWHAE, GSK3B, TGFB1, ERBB3, HHEX, CDC37, PPARGC1A, PTPN11, CAMK1, HGS,
IRAK3, MAST3, MLX, VCP, WNK2, GLE1, CCNG1, STK4, PRKCE, CPT2, CAB39, IKBKB, LRRK2, ADRB2, LATS2, TERF1, FLNA, LCA5, CDK9, BTK, PRKAR2B, ATXN1, GNAQ, CDK11B, NEK9,
MAPKBP1, COPB1, AKT1, PIM1, SRC, PIK3C2B, CDKN3, TXN, SNCA, CSNK1A1, IRAK1, PRKCA, PRKCQ, GNAI2, MAP2K2, PI4KB, PRKD3, TSC2, FPGS, FYN, LIMK2, AKT2, MAPK3, HNRNPA1, PRKAR1B,
XPO1, XPO7, PRKAG2, MAPRE1, MAP3K4, DYRK1A, MAP2K7, TRIM28, CAMKK1, TSC1, RAE1, PRKAR1A, PIK3R1, RPS6KA2, HSP90AB1, MLYCD, MAP3K14, THOC3, STAT5A, FBXL19, CAMK2A, NPM1, PIK3CD, SQSTM1, MAP2K1,
PAK2, CDK2, TRAF2, DDX19B, PRKAA2, STK17A, PIK3CA, PLK4, YWHAB, MAP3K6, SRPK2, PPARG, CCND3, SMURF1, PAK1, APC, NFKB1, CAB39L, CSK, CCNY, RPS15, BRCA1, CDK5, RBL1, TRAF6,
PI4KA, APP, ITK, ILK, PAK4, LIMK1, XPO6, VAV2, DAPK3, MAP2K3, PRKAR2A, NEK8, TGFBR2, YWHAZ, SCAP, ALK, ARPP19, ARAF, CNR1, CDK8, CDKN2A, KIT, IRS1, SHMT2

Kinase: STRADA (STE20 related adaptor alpha)
